Organism: Homo sapiens
Source: Human Phenotype Ontology gene annotations

Genes with this phenotype in their diseases (11):
- ATL1 (atlastin GTPase 1): neuropathy, hereditary sensory, type 1D (OMIM:613708)
- CCT5 (chaperonin containing TCP1 subunit 5): hereditary sensory and autonomic neuropathy with spastic paraplegia (OMIM:256840, 4/4); Mutilating hereditary sensory neuropathy with spastic paraplegia (ORPHA:139578, very frequent)
- DHH (desert hedgehog signaling molecule): 46,XY gonadal dysgenesis-motor and sensory neuropathy syndrome (ORPHA:168563, very frequent)
- DMD (dystrophin): Symptomatic form of muscular dystrophy of Duchenne and Becker in female carriers (ORPHA:206546)
- HINT1 (histidine triad nucleotide binding protein 1): Autosomal recessive axonal neuropathy with neuromyotonia (ORPHA:324442, occasional)
- HK1 (hexokinase 1): Charcot-Marie-Tooth disease type 4G (ORPHA:99953, very frequent)
- MFN2 (mitofusin 2): neuropathy, hereditary motor and sensory, type 6A (OMIM:601152)
- NAGA (alpha-N-acetylgalactosaminidase): alpha-N-acetylgalactosaminidase deficiency type 2 (OMIM:609242)
- RNF170 (ring finger protein 170): autosomal dominant sensory ataxia 1 (OMIM:608984, 2/2)
- SPTLC1 (serine palmitoyltransferase long chain base subunit 1): neuropathy, hereditary sensory and autonomic, type 1A (OMIM:162400)
- SPTLC2 (serine palmitoyltransferase long chain base subunit 2): neuropathy, hereditary sensory and autonomic, type 1C (OMIM:613640, 1/5)

Phenotype: Distal sensory impairment of all modalities
Reduced ability to sense pain, temperature, touch, vibration stimuli in the distal regions of the extremities.
Identifier: HP:0003409
Synonyms: Distal sensory loss to all modalities
Parent terms: is a Sensory neuropathy
